Organism: Candida albicans SC5314
Source: Candida Genome Database phenotype annotations

Genes whose perturbation gives this phenotype (1):
- GDH2 (glutamate dehydrogenase (NAD(+))): null, homozygous diploid, classical genetics PMID:30992998

Phenotype: utilization of nitrogen source: absent (arginine)
Parent terms: is a utilization of nitrogen source: absent
